Organism: Mus musculus
Source: Gene Ontology annotations
Aspect: biological process
Evidence codes: IBA biological aspect of ancestor; IDA direct assay; IEA electronic annotation; ISO sequence orthology; ISS sequence or structural similarity

Genes annotated directly (7):
- Gmnn (geminin): involved in, IBA; IEA; ISO
- Cdt1 (chromatin licensing and DNA replication factor 1): involved in, IDA PMID:12192004; IEA; IBA; ISO
- Wrnip1 (Werner helicase interacting protein 1): involved in, ISS; IEA; ISO
- Kat7 (K(lysine) acetyltransferase 7): involved in, ISS; IEA; ISO
- Gmnc (geminin coiled-coil domain containing): involved in, IBA
- Ticrr (TOPBP1-interacting checkpoint and replication regulator): involved in, ISS; IBA; IEA; ISO
- Mcidas (multiciliate differentiation and DNA synthesis associated cell cycle protein): involved in, IBA; IEA; ISO

Further genes annotated to more specific terms (2):
- Ciz1 (CDKN1A interacting zinc finger protein 1)
- Cdk2 (cyclin dependent kinase 2)

GO term: regulation of DNA-templated DNA replication initiation
Any process that modulates the frequency, rate or extent of initiation of DNA-dependent DNA replication; the process in which DNA becomes competent to replicate. In eukaryotes, replication competence is established in early G1 and lost during the ensuing S phase.
Identifier: GO:0030174
Synonyms: DNA replication licencing; DNA replication licensing; regulation of DNA-dependent DNA replication initiation
Parent terms: is a regulation of DNA-templated DNA replication
Regulates: regulates DNA replication initiation
Child terms with annotated genes: negative regulation of DNA-templated DNA replication initiation (1); positive regulation of DNA-templated DNA replication initiation (2); regulation of mitotic DNA replication initiation (1)
